Organism: Xenopus tropicalis
Source: Alliance of Genome Resources disease annotations
Evidence codes: IEA electronic annotation

Associated genes (1):
- cox15 (cytochrome c oxidase assembly homolog COX15): implicated via orthology, IEA based on COX15 (Hsa), COX15 (Sce)

Disease: mitochondrial complex IV deficiency nuclear type 6
A COX deficiency, infantile mitochondrial myopathy that has material basis in compound heterozygous mutation in the COX15 gene on chromosome 10q24.
Identifier: DOID:0080358
Synonyms: CEMCOX2; COX15-RELATED CONDITION; fatal infantile cardioencephalomyopathy due to cytochrome c oxidase deficiency 2; MC4DN6
Parent terms: is a COX deficiency, infantile mitochondrial myopathy; is a autosomal recessive disease
